Organism: Homo sapiens
Source: Harmonizome dataset InterPro Predicted Protein Domain Annotations
Set type: protein domain
Association: protein-protein domain associations by sequence similarity to domain signatures
Measurement: association by computational motif search

Genes (80):
- KDM5D (lysine demethylase 5D)
- DPF1 (double PHD fingers 1)
- MLLT6 (MLLT6, PHD finger containing)
- PHF13 (PHD finger protein 13)
- ASH1L (ASH1 like histone lysine methyltransferase)
- PYGO2 (pygopus family PHD finger 2)
- ZMYND11 (zinc finger MYND-type containing 11)
- PHF21A (PHD finger protein 21A)
- SP140L (SP140 like nuclear body protein)
- PHF20L1 (PHD finger protein 20 like 1)
- BAZ2B (bromodomain adjacent to zinc finger domain 2B)
- KDM2B (lysine demethylase 2B)
- PHF14 (PHD finger protein 14)
- TCF19 (transcription factor 19)
- PHF20 (PHD finger protein 20)
- BAZ1B (bromodomain adjacent to zinc finger domain 1B)
- BAZ1A (bromodomain adjacent to zinc finger domain 1A)
- TRIM66 (tripartite motif containing 66)
- BRD1 (bromodomain containing 1)
- DIDO1 (death inducer-obliterator 1)
- ING2 (inhibitor of growth family member 2)
- BPTF (bromodomain PHD finger transcription factor)
- PHF1 (PHD finger protein 1)
- PYGO1 (pygopus family PHD finger 1)
- PHF10 (PHD finger protein 10)
- ING4 (inhibitor of growth family member 4)
- KDM2A (lysine demethylase 2A)
- KMT2D (lysine methyltransferase 2D)
- JADE2 (jade family PHD finger 2)
- KDM7A (lysine demethylase 7A)
- TRIM24 (tripartite motif containing 24)
- PHF12 (PHD finger protein 12)
- KMT2E (lysine methyltransferase 2E (inactive))
- BAZ2A (bromodomain adjacent to zinc finger domain 2A)
- NSD3 (nuclear receptor binding SET domain protein 3)
- PHF23 (PHD finger protein 23)
- NSD1 (nuclear receptor binding SET domain protein 1)
- MTF2 (metal response element binding transcription factor 2)
- JADE1 (jade family PHD finger 1)
- INTS12 (integrator complex subunit 12)
- BRPF1 (bromodomain and PHD finger containing 1)
- TRIM28 (tripartite motif containing 28)
- KMT2C (lysine methyltransferase 2C)
- DPF2 (double PHD fingers 2)
- CHD5 (chromodomain helicase DNA binding protein 5)
- TAF3 (TATA-box binding protein associated factor 3)
- KMT2A (lysine methyltransferase 2A)
- SP140 (SP140 nuclear body protein)
- ZMYND8 (zinc finger MYND-type containing 8)
- KAT6A (lysine acetyltransferase 6A)
- KDM5C (lysine demethylase 5C)
- KMT2B (lysine methyltransferase 2B)
- NSD2 (nuclear receptor binding SET domain protein 2)
- UHRF2 (ubiquitin like with PHD and ring finger domains 2)
- MLLT10 (MLLT10 histone lysine methyltransferase DOT1L cofactor)
- PHF21B (PHD finger protein 21B)
- PHRF1 (PHD and ring finger domains 1)
- BRPF3 (bromodomain and PHD finger containing 3)
- TRIM33 (tripartite motif containing 33)
- ING5 (inhibitor of growth family member 5)
- KDM5A (lysine demethylase 5A)
- CHD3 (chromodomain helicase DNA binding protein 3)
- PHF8 (PHD finger protein 8)
- NFX1 (nuclear transcription factor, X-box binding 1)
- CXXC1 (CXXC finger protein 1)
- SP110 (SP110 nuclear body protein)
- PHF2 (PHD finger protein 2)
- ING3 (inhibitor of growth family member 3)
- UHRF1 (ubiquitin like with PHD and ring finger domains 1)
- CHD4 (chromodomain helicase DNA binding protein 4)
- RSF1 (remodeling and spacing factor 1)
- AIRE (autoimmune regulator)
- FBXL19 (F-box and leucine rich repeat protein 19)
- ING1 (inhibitor of growth family member 1)
- KDM5B (lysine demethylase 5B)
- PHF19 (PHD finger protein 19)
- JADE3 (jade family PHD finger 3)
- PHF3 (PHD finger protein 3)
- DPF3 (double PHD fingers 3)
- KAT6B (lysine acetyltransferase 6B)

Set: Zinc finger, PHD-finger
Link: https://www.ebi.ac.uk/interpro/entry/IPR019787
